# SNRPA

Organism: Homo sapiens
Source: miEAA, NPInter mature

microRNAs (11):
hsa-miR-608, hsa-miR-185-3p, hsa-miR-593-3p, hsa-miR-377-3p, hsa-miR-365a-3p, hsa-miR-486-3p, hsa-miR-342-3p, hsa-miR-4271, hsa-miR-625-3p, hsa-miR-320c, hsa-miR-3202
